Organism: Homo sapiens
Source: miEAA, miRBase Seed family mature

microRNAs (1):
hsa-miR-937-3p

microRNA set: UCCGCGC
